Disease: conjunctivitis
Species: Homo sapiens
Database: Rat Genome Database disease ontology annotations
Description: A conjunctival disease characterized by an inflammation of the conjunctiva, the outermost layer of the eye and the inner surface of the eyelids.
Identifier: DOID:6195
Synonyms: conjunctivitides
Parent terms: is a conjunctival disease
Child terms with annotated genes: plasminogen deficiency type I (1); chronic conjunctivitis (30); keratoconjunctivitis (14); bacterial conjunctivitis (7)
Evidence codes: IAGP association of genotype and phenotype; IEP expression pattern; ISO sequence orthology

Genes annotated directly (8):
- C3 (complement C3): IEP PMID:3875643
- CFB (complement factor B): IEP PMID:3875643
- CX3CR1 (C-X3-C motif chemokine receptor 1): ISO PMID:22692452
- IQGAP1 (IQ motif containing GTPase activating protein 1): IAGP from ClinVar PMID:25741868
- MMP2 (matrix metallopeptidase 2): treatment, ISO PMID:23378729
- PLG (plasminogen): IAGP PMID:9242524
- PTAFR (platelet activating factor receptor): ISO PMID:15735601
- UGP2 (UDP-glucose pyrophosphorylase 2): IAGP from ClinVar PMID:25741868

Further genes annotated to more specific terms (45):
- ADSS1 (adenylosuccinate synthase 1)
- AFG3L2 (AFG3 like matrix AAA peptidase subunit 2)
- CCL11 (C-C motif chemokine ligand 11)
- CCL2 (C-C motif chemokine ligand 2)
- CCL20 (C-C motif chemokine ligand 20)
- CCL5 (C-C motif chemokine ligand 5)
- CCL7 (C-C motif chemokine ligand 7)
- CCR3 (C-C motif chemokine receptor 3)
- CCR5 (C-C motif chemokine receptor 5)
- COL1A1 (collagen type I alpha 1 chain)
- CXCL8 (C-X-C motif chemokine ligand 8)
- CYP2C19 (cytochrome P450 family 2 subfamily C member 19)
- FAS (Fas cell surface death receptor)
- HLA-B (major histocompatibility complex, class I, B)
- ICAM1 (intercellular adhesion molecule 1)
- IFNG (interferon gamma)
- IL10 (interleukin 10)
- IL13 (interleukin 13)
- IL17A (interleukin 17A)
- IL1B (interleukin 1 beta)
- IL1RN (interleukin 1 receptor antagonist)
- IL3 (interleukin 3)
- IL4R (interleukin 4 receptor)
- IL6 (interleukin 6)
- IRF1 (interferon regulatory factor 1)
- ITPR1 (inositol 1,4,5-trisphosphate receptor type 1)
- LAMP2 (lysosome associated membrane protein 2)
- LCK (LCK proto-oncogene, Src family tyrosine kinase)
- MUC1 (mucin 1, cell surface associated)
- MUC16 (mucin 16, cell surface associated)
- MUC2 (mucin 2, oligomeric mucus/gel-forming)
- MUC4 (mucin 4, cell surface associated)
- MUC5AC (mucin 5AC, oligomeric mucus/gel-forming)
- NPSR1 (neuropeptide S receptor 1)
- NRTN (neurturin)
- OSMR (oncostatin M receptor)
- PLA2G2A (phospholipase A2 group IIA)
- SACK1H (scaffolding CK1 anchoring protein H)
- SCN8A (sodium voltage-gated channel alpha subunit 8)
- TGFB1 (transforming growth factor beta 1)
- TLR2 (toll like receptor 2)
- TLR4 (toll like receptor 4)
- TLR9 (toll like receptor 9)
- TNC (tenascin C)
- TNF (tumor necrosis factor)
